# ubiquitin ligase complex scaffold activity

Organism: Danio rerio
Source: Gene Ontology annotations
Aspect: molecular function
Evidence codes: IBA biological aspect of ancestor

The binding activity of a molecule that brings together an ubiquitin ligase and an ubiquitin ligase-substrate adaptor, permitting those molecules to function in a coordinated way.

Genes annotated directly: enables, IBA (4):
cul2, cul3a, cul4b, cul5a

Identifier: GO:0160072
Parent terms: is a protein complex scaffold activity
